regulation of keratinocyte differentiation (GO:0045616)
Rattus norvegicus, miEAA, GO Annotations indirect mature

microRNAs (4):
- rno-miR-133a-5p
- rno-miR-200a-5p
- rno-miR-200b-5p
- rno-miR-200c-5p
